Organism: Homo sapiens
Source: Enrichr library PFOCR Pathways 2023
Set type: genes read from a pathway figure of a published paper
Resource: https://pfocr.wikipathways.org/

Genes (9):
- ULK1 (unc-51 like autophagy activating kinase 1)
- RHEB (Ras homolog, mTORC1 binding)
- SLC7A3 (solute carrier family 7 member 3)
- MTOR (mechanistic target of rapamycin kinase)
- DEPTOR (DEP domain containing MTOR interacting protein)
- TSC1 (TSC complex subunit 1)
- MLST8 (MTOR associated protein MLST8)
- TSC2 (TSC complex subunit 2)
- PTEN (phosphatase and tensin homolog)

Gene set: PMC4633447 F4
Study: PMC4633447
